Gene set: PMC9528698-NIHMS1835045-supplement-Supp Table 35 9.xlsx-TTN control-Gene TTN
Species: Homo sapiens
Database: Enrichr library Rummagene kinases
Study: PMC9528698
Set type: gene sets mined from supplementary tables of open-access papers
Resource: https://rummagene.com/

Genes (39):
HLA-DRB4, ITGA5, HLA-DRB3, NPPA, IL18R1, CD9, KIAA1549, GRB10, TMEM132C, BAIAP2, HLA-DRB5, KCNB1, FGFR1, ARRDC2, NALF1, CA4, MT1X, IRAK3, HLA-DRB1, COL8A1, RASL10A, LPL, TSC22D3, MT2A, NPPB,
CORO2B, SERPINE1, GGT5, COL25A1, EGFR, SH3RF3, VEGFA, ESYT2, NETO1, KLHL29, FKBP5, APOLD1, LSS, DDIT4
